Mitonafide
Homo sapiens, DSigDB

Evidence: PubChem bioassay activity

Targets (20):
- DNMT1 (DNA methyltransferase 1)
- DRD2 (dopamine receptor D2)
- EPAS1 (endothelial PAS domain protein 1)
- ERG (ETS transcription factor ERG): Potency 7.9433 uM
- FEN1 (flap structure-specific endonuclease 1): Potency 19.9526 uM
- GLP1R (glucagon like peptide 1 receptor): Potency 1.7783 uM
- GMNN (geminin DNA replication inhibitor): Potency 1.4581 uM
- IDH1 (isocitrate dehydrogenase (NADP(+)) 1): Potency 10.3225 uM
- IL1B (interleukin 1 beta)
- MITF (melanocyte inducing transcription factor)
- NFE2L2 (NFE2 like bZIP transcription factor 2): Potency 1.636 uM; Potency 2.5929 uM
- NR0B1 (nuclear receptor subfamily 0 group B member 1)
- NR5A1 (nuclear receptor subfamily 5 group A member 1)
- NR5A2 (nuclear receptor subfamily 5 group A member 2)
- PABPC1 (poly(A) binding protein cytoplasmic 1)
- POLI (DNA polymerase iota): Potency 79.4328 uM
- SENP1 (SUMO specific peptidase 1)
- SMAD3 (SMAD family member 3): Potency 6.3096 uM
- SMARCA2 (SWI/SNF related BAF chromatin remodeling complex subunit ATPase 2)
- TDP1 (tyrosyl-DNA phosphodiesterase 1): Potency 0.206 uM; Potency 0.2593 uM
